Factor: TCF12 (transcription factor 12)
Organism: Homo sapiens
Source: GTRD 20.06 (part 1 of 9)
Method: at least one ChIP-seq meta-cluster of the factor in the promoter, -1000 to +100 bp from the transcription start site

Bound genes (23319):
SCML2, CHCHD4, CD274, ENSG00000260443, SEPTIN7P9, ADAT2, ZSCAN16, PGP, ENSG00000261130, ADGRE5, DDX54, ENSG00000234174, TRIM16, DPP3, PPP6R1, ANK2, FNBP1L, GPC6-AS1, RNF126P1, SGMS2, PRSS22, PBX1-AS1, ASB7, UBR2, LTBP2,
CRMP1, ENSG00000260874, GAPT, TRIB3, CCNJL, MVB12A, RETSAT, ENSG00000279069, PKD2, HARS2, TENT5A, RIPK1, RRP15, ENSG00000226441, AC245014.1, RNY1, ENSG00000228801, LOH12CR2, MIR148A, SLC24A3, LSM5, FAM13C, TMEM212, RNF5, AC090115.1,
ENSG00000268061, SMAD7, CIROZ, ZNF841, PGGHG, PRXL2C, ENSG00000258402, MPC2, FLJ46284, SH2D7, PEX7, TIMMDC1, SH3GL2, NUDT16, MRPS18C, PTPRD-AS1, NLRP12, ENSG00000251675, DSP, PIK3R2, RNVU1-24, ENSG00000253865, ENSG00000283000, RGMB, PCNX4-DT,
ENSG00000223749, FAM156A, ENSG00000271380, RPL31, FTCDNL1, PRMT7, PRR29, IGHJ1P, DTNA, AREL1, SLC35B2, HIST1H3B, RIDA, ENSG00000267047, KIF19, APP, ENSG00000282827, INVS, DPYS, METTL17, LINC01833, ENSG00000273998, ENSG00000272677, PLD2, MACO1,
ISYNA1, LOXL2, AC005696.2, LOC100421465, AC055717.2, KAZALD1, ENSG00000270024, EGOT, SLC39A4, FAM50A, POLR2H, LINC01293, ACP7, SLF1, AL135924.2, RYR3-DT, RUVBL2, CETN1, AC008799.2, LINC02159, BDP1, CCT7, MT-TP, GBA1, RELT,
COX6C, AASDHPPT, POLR2M, ITGB8-AS1, ENOSF1, AC087362.1, C1QL4, POPDC2, ATG101, ANKS1A, FOXI1, PIN1-DT, PWP2, SH3RF2, DOCK2, HSD3B7, ENSG00000216519, ROCK1P1, ENSG00000279713, IL1A, NFAM1, AL356309.1, AP005432.1, ENSG00000230570, CRIP3,
PTDSS1, GALNT11, AC142472.1, UBA2, RPS27, ENSG00000282907, B3GLCT, ENSG00000275294, LINC02391, AC134349.1, RNU6-107P, KLHL3, IGLV7-46, ASPDH, C11orf24, ASTL, DDX19A, COQ8A, LOC124900339, ENSG00000266101, ENSG00000243024, CHLSN, AC132872.1, HELLS, CRY1,
BLVRA, LOC105377797, INGX, MAIP1, ARHGEF17, AC092634.4, LGI4, ENSG00000188223, ZNF892, ARHGAP19-SLIT1, AL359878.1, RGS1, LINC01179, INKA2, STK31, SNX14, CCZ1P1, AL132989.1, ENSG00000263293, NDUFC2, FZD9, HINT3, SMYD4, DOCK11, SLC44A2,
AC007342.5, H2AC12, LOC124903255, PDGFRL, IMPDH2, LOC105372441, ENSG00000249898, LARP6, AC120024.1, RN7SL692P, NDRG4, ENSG00000232230, UBR4, GTPBP8, TMEM108, ENSG00000279014, CHST9, LOC124904072, TAF1A-AS1, ARHGAP22, GPHA2, ENSG00000224565, MIR6077, SSU72, SNORD1C,
SNX30-DT, AC025287.2, LYVE1, AC138207.1, LINC02579, AC079310.1, EYS, ATP6V0A2, SAMSN1, FSAF1, TBC1D8, TLR10, PIGU, MIR3143, ENSG00000237854, GNPDA2, AC103876.1, IDH1, RAG1, PPP4R4, COQ6, ENSG00000251317, RASSF1-AS1, CFAP61, ENSG00000280040,
ZNF75D, FFAR3, COMMD3, MRE11, AC091179.1, ZNF780A, POLG2, ENSG00000259564, ERCC3, MAN2B2, MFSD6, LINC01342, FADS1, DLEU2, ENSG00000276609, C1orf122, LOC124904890, SLC4A10, TET2, SIX1, PPP1R3D, GPR199P, GLYCTK, RMND5A, IGSF23,
RBIS, NIPA2, TCF12, ARMC7, RNU7-143P, ACADSB, ENSG00000267591, CHMP4A, ADNP2, EPHX3, TMCC2, FBXO4, ENSG00000256825, ENSG00000175170, AC009097.2, NADK2, EIF4E2, LSM3, DNAJC12, PLXNA3, EGLN1, RRAGC, ENSG00000261886, MEDAG, ENSG00000179082,
AL357314.1, GJA3, BLOC1S5-TXNDC5, RGR, AC026770.1, GLIS3-AS1, GSK3A, TSEN34, BROX, ASCL2, FLRT3, RSPH3, ANKMY1, SKP1, AC068898.1, CRABP2, CD22, ENSG00000282996, LRRC63, PDS5A, ENSG00000239911, PRPF31, SH3BP5L, RPS15AP30, SLC6A8,
AC007036.3, HLA-DRA, GOLGA8A, PSIP1, AF241728.1, MICALL2, DIAPH2-AS1, ENSG00000279441, AC073842.2, PDE11A, TMEM69, RNA5SP493, AC106028.2, DGUOK, PTPRD-DT, CYP2W1, NAT1, TDP1, RNU6-20P, ENSG00000233792, TMEM130, HAPLN2, RUBCNL, XKR6, SMC5,
ENSG00000254013, PLA2R1, ORAI2, ARSF, DYNLRB1, CPB2-AS1, TRMT6, POLR1A, SLAMF1, RNU6-681P, EEF1AKMT3, PAIP2B, COPS3, ADPRS, HADH, PIK3R5, LOC105371789, IGF2BP1, IVD, H2BC11, DCTN6-DT, GADL1, MCFD2, ENSG00000259350, TREX2,
ZBTB7C, CANT1, EFCAB5, ENSG00000260910, ZFAT, ENSG00000198923, FXR2, EXOSC6, ENSG00000267417, TGFB1, ENSG00000274293, SNX15, FOXRED1, EIF5, NLRC4, ZNF713, ENSG00000259084, SMIM36, RNU6-1110P, LOC100129434, HSPE1-MOB4, RPL23AP94, CSF2RA, GBP5, MAPK9-DT,
RNU6-335P, FAAP24, MILIP, PPIB, ACTA1, SMIM5, RB1-DT, MAN1C1, TP63, ENSG00000279040, SSR4P1, NOD2, AC110285.6, SPSB4, GLI1, ATP6V0D2, EBPL, MT-CO2, KCTD9, SZT2, ENSG00000248288, SDSL, MARCHF3, TMEM41A, PCDHGB6,
CLCN2, TSSC4, TMEM143, LINC00520, SF3A1, CHRNA4, ENSG00000269038, CAMSAP3, RNY4P18, THAP9, ACVR2B-AS1, TRBJ2-2, ZDHHC24, ENSG00000225039, HLA-DOA, AC069213.1, MED12, RAB2A, PTGFRN, ENSG00000235361, MIR6083, ZNF74, CYB5A, CD300LD, AC084879.2,
EPB42, POLR3C, FLAD1, AC005828.4, GATA6, SAA1, SFXN2, PPIL4, PDF, SLC43A2, AC068594.1, CDHR2, ENSG00000250061, SLC12A9, LINC01565, FDXACB1, CETN3, MIR760, AC091133.3, AC008735.1, MIR191, TMEM97, UQCRC2, IL18RAP, TTLL1,
OR9G1, LINC00863, MAPK1IP1L, CNGA3, CPNE4, AC006111.1, ENSG00000274934, FAM111B, AC009133.4, NHP2, BRD8, SLC30A9, ERICH6-AS1, FAM216A, ZNF419, ZFP41, LOC124900246, RNASET2, AL138767.2, AC025031.4, ORAI3, RNU6-1149P, TLE4, ENSG00000283440, BANCR,
SPAST, ENSG00000280277, QTMAN-AS1, YPEL5, ZNF584, MAP3K13, DNAAF4, PEX5L, PATL1, RPL38, HECA, ENSG00000213016, SOX1, RNU4-40P, EZR, ENSG00000064489, FCRLB, WDR55, ZBTB7B, TBC1D5, SLC35B1, OSCP1, ENSG00000259747, PHLDB1, MRPS5,
PARD3B, AL356310.1, NFATC3, BFSP1, PRPF40B, APOBEC3D, ACTR6P1, H2BC3, ACTN4, SCN8A, ENSG00000266527, SGSM2, AL139246.5, RPE, IGKV2-30, ARVCF, TRIM38, KLC4, NFRKB, NCR3LG1, WDR45B, AP002807.1, CD93, USO1, TRAPPC2L,
KAT5, P2RX5-TAX1BP3, RNU4-11P, ENSG00000204894, NDE1, ZNF34, PLRG1, ENSG00000256969, COG3, ANGPTL4, AP002770.1, NFIB, ENSG00000280232, ENSG00000277795, FYRD1, PAQR9-AS1, ENSG00000246560, CEP70, MAPT, PKD1, CRYL1, RECQL4, CCNYL2, TERB2, CES1,
AC090948.1, SLC38A8, ENSG00000272896, RND1, OSBP2, AC001226.1, WHR1, AC012150.1, MICAL3, EPHB4, AP1M1, EHD1, CGB2, CHTF8, GAREM2, XIAP, ICAM4-AS1, ECRG4, SPESP1, SS18L1, ENSG00000225398, LMNTD1, CD48, YTHDF2, CU104787.1,
ATG4A, UBL7-DT, TRAJ12, SYNGAP1, ARHGAP21, SAMD10, C10orf88, CACNA1G, MIS18A, ENSG00000200084, TGFB2, SMIM35, PRRG2, WDR81, DYM, CDS1, GFM2, SNF8, CYP2E1, MS4A4A, RNVU1-14, AIFM3, TXK, ENSG00000252409, ESCO1,
ELK1, CSGALNACT1, TATDN2, SNX8, ENSG00000243300, AL355076.2, ZNF512B, ENSG00000283162, SNORD88B, SAMD9L, ACSF3, ENSG00000260650, HPR, LAMTOR4, NUCB1-AS1, HSD17B12, ENSG00000257953, USP13, PDZD8, SC5D, ARHGAP11A, ZNF285, KMT2E, GAS1RR, BFSP2,
AL645608.2, GLCCI1, CIAO3, RAB37, ENSG00000272967, SNHG19, MUS81, AC211476.2, ALOX12B, BMP7, FAM3C, LINC01558, SYT17, GATAD2B, GNG10, ENSG00000280151, BRINP2, ENSG00000145075, MIR3944, CSMD1, IMMT, ESPL1, LOC101929297, PEAR1, CDK5,
CEBPA-DT, AC027031.1, SHE, ENSG00000282885, UBQLN1-AS1, ENSG00000232121, NQO1, ENSG00000262481, PABPC4, YRDC, ENSG00000230290, ZNF223, TXNDC15, FAM171B, AP000688.3, SMARCA2, ZNF827, NDUFA5, TBCEL, VN2R10P, AC015813.1, IPO4, FLCN, HPSE, NEFL,
FAM43A, MYO7A, ATG14, MIIP, SIRPG, BMS1, FNIP1, AL512506.1, PANDAR, COL18A1, MANBAL, GFOD1, HERPUD1, ENSG00000276496, MRGPRF-AS1, AC242988.1, C17orf75, RAB30, KCNJ4, ENSG00000259215, ENSG00000260702, ICE1, AL121944.1, SLC60A2-DT, ENSG00000229106,
LINC01962, TUBA8, TFDP2, COCH, ZFTRAF1, DNMT3B, ERVE-5, ENSG00000280308, CLDND1, LGR4, LINC00547, BTG1, G6PC1, MIR199B, PAK1IP1, ENSG00000230626, BBS10, SMPD1, CIMAP1C, AL807757.2, TMEM229B, ACTR1B, AC006299.1, CCDC146, MTMR9,
LOC100419318, AL392046.1, AC109597.2, LRRC70, DAGLA, SCN9A, AC005757.1, VPS13A, TIMM22, PCBP3, RPS18P1, MAP7D1, EPC1, ENSG00000216775, ENSG00000221031, AC011498.3, MCM10, CCDC190, RRAGA, MROH1, SLC66A3, ENSG00000234688, SAAL1, PRKAA1, SLC35F1,
PDIA6, PTPN6, NPM1, P3H3, KPNA2, MIR5700, CCNQ, ENSG00000179342, C2CD2L, ENSG00000275944, RXYLT1, HOXB7, FKBP3, ENSG00000270591, SNX18, AC011363.1, SHOC1, ELMO3, ENSG00000271855, MADD, MAP2K4P1, IGFLR1, AIMP1, AC087235.2, ENSG00000256540,
ENSG00000196741, NDUFB4, ATOSB, ENSG00000269243, IFT52, TBC1D9B, AL049569.1, RIBC2, ENSG00000280132, AC095057.2, ABT1, SSPOP, PBK, G0S2, ZNF497, CFAP92, GORAB, SEC23A-AS1, PSD, ENSG00000264300, GPR155, CNDP2, CCDC38, FBXO30, ENSG00000150526,
XAB2, CASP3, AC010761.2, TMSB15B, TLR9, LRRC8C, TSNAX, ZMYM2, UBE2F-SCLY, LINC02863, SEC11C, SETBP1, AMN1-AS1, AC097372.1, NFU1, NEK6, AC123912.2, TDRD3, ZMAT1, ENSG00000233871, ENSG00000279609, OCSTAMP, RNU6ATAC, FAAH, ACBD7,
ENSG00000197536, LINC02848, ZNF747, B4GALNT1, AC121761.2, ZNF511, PODNL1, MXD1, FAM53B, AL022318.1, HOTAIRM1, ARNT, MRPL43, RPL7AP74, CCT6P3, FANCG, COPZ2, FKBP9, HACE1, AC073610.2, HIGD2A, USP19, ANLN, PHYHIP, DNAAF3,
PDE6D, ENSG00000269388, PELI2, ENSG00000262420, LBHD2, NDUFAB1, ENSG00000271631, LOC105372988, SPG21, RASSF10, PLIN2, ACSL6, LOC101928053, HTRA3, RPL32P3, CD52, BTAF1, NOX5, KHNYN, AC011500.3, FXYD6-AS1, GORASP1, SUPT6H, KIAA0753, ANAPC2,
FH, ZAR1L, DCDC2C, NICOL1, UVSSA, ENSG00000281937, ENSG00000225510, ENSG00000249129, NSF, PTPN2, REV3L, FNDC3A, ATXN2, RAB39B, SLC10A7, RNA5SP283, KCNIP2-AS1, ATP8B4, APOC3, PLEKHB1, LINC00293, SFXN3, LOC317727, CDYL2, STX1A,
AC084082.1, YPEL3-DT, ACP6, LOC102723413, CCDC154, FGFR3, PRRX1, LINC02454, ENSG00000279689, LINC02202, ENSG00000063587, WASHC2A, MAP3K5, CMTR2, GRM4, SEC24C, AQP5-AS1, KRT17P6, LONRF1, MGME1, MB21D2, C8G, DUSP21, PLA2G12A, ENSG00000223787,
NRBF2, VSTM1, RNU6-169P, BALR6, DET1, MFGE8, ENSG00000238066, LOC100130357, LRRC42, TMC5-AS1, GMPR, ENSG00000227634, RIC8A, NDUFAF3, RN7SL3, ENSG00000120709, ENSG00000237530, LINC02018, BCL2L11, QTMAN, MAN2A1, SHISAL2B, RN7SL408P, SLC7A8, TOP2B,
ANGPTL6, SUPT16H, AQP11, MARCHF9, SERF2, HSF2BP, JPH1, ENSG00000253801, MEAK7, WDR70, PPDPF, PRPF8, CCDC124, NAGPA, TMOD3, PDE2A, MIR34B, MIR1256, AC079305.1, GNPAT, AC009063.1, ENSG00000283620, SPINT1, DCUN1D5, SEZ6L2,
POLR3G, TMEM274P, CAP1, ENSG00000271349, SLC12A5, AC233992.1, ZNF69, GP6, DHRS4L1, MIR152, NUS1, LOC105376805, STRBP, ENSG00000255166, PCDH8, FEM1B, RPL36AL, POLE4P1, OBI1, RHEX, SCX, ENSG00000228737, SNORD23, LTA, RAB25,
ENSG00000235021, AC022098.4, GZMM, SMYD3, SEMA7A, THTPA, PRRX2-AS1, SCUBE3, ENSG00000283155, SLC9D1, HMGN1P32, HPCAL4, MTTP, PLD1, MIR638, HIPK2, TAFA2, NFKBIA, RPL14P3, BMS1P1, ENSG00000279229, RNF13, TP53, LPAR1, ERG,
OAZ1, TAF5L, APOBEC3H, ENSG00000280321, COL1A1, GPX5, IQSEC3, TRAF3IP3, ENSG00000257808, REEP5, MIR3142HG, METTL2B, PLAG1, ENSG00000267142, ATG4C, DDX43, MYMX, SPCS1, AC016586.1, ATP2C1, ENSG00000214646, TBC1D20, NMRAL1, TNNC2, PPP1R15B,
AC018558.2, VEPH1, AC009654.1, MIR607, ENSG00000281760, CFAP46, ENSG00000236352, CIAO2B, ENSG00000226856, SETD6, PIGC, POLE3, LOC283683, LINC01285, NR2F1, PES1, CD33, MANEA, TNIP2, MAP3K19, HMX2, SARM1, RTF2, RPS3A, MIR3154,
H2BC6, POM121, LOC93429, F2R, SGSH, RAD51, MTARC2, SLC46A1, SEPHS1P6, FIZ1, ZC3H18, MBD5, ENSG00000203497, FTSJ1, MYO1E, ALOX12P2, FBXO10, MIR1265, DRC7, OTUD1, ING2-DT, FXYD7, ZBED2, ZNF155, ZNF462,
NTM-AS3, DRC3, CATSPERQ, ENSG00000204365, RASGRP4, ROR1, AC023669.1, MANEA-DT, LAT, LGALS8, GH1, UGT2B7, RBAK-RBAKDN, NACAD, TMEM8B, AC007403.1, AL353708.3, ZNF502, ENSG00000236813, ZIC1, RRP1B, PFDN5, REN, KCTD6, PANK1-AS1,
DOCK6, AL391069.3, LOC112267992, STIM2-AS1, ACP2, MANSC1, ZNF706, ENSG00000259370, ENSG00000223401, STAU2, EIF4A2, ANKRD52, ENSG00000260081, DACT3, ARFRP1, DPY19L2P3, SYNCRIP, TMED10, CYP51A1-AS1, B3GALT6, HYI-AS1, SSC5D, TSNARE1, ZNF527, ATP6V1F,
RNF40, MLLT1, THAP5, BSDC1, AC084876.1, ACAT2, AL513320.1, TLDC2, AC012366.1, ENSG00000270859, TRAPPC13, DTX3, AP003419.3, C21orf58, BRK1, ISG20, DHX36, MIR219A1, PPBPP2, ROBO2, CHMP1A, ANKDD1A, RIMS1, ENSG00000257497, ENSG00000228043,
SLC34A2, CD82, HCCS, MBLAC2, RPL5P7, LOC101927588, DDX11L10, TSPEAR-AS1, ENSG00000277444, CYP46A1, TSNAXIP1, SLC4A5, ZAP70, ENSG00000258955, TFIP11-DT, HNRNPC, GAS2, POPDC1, MYCNOS, ENSG00000266865, PCED1A, SCFD2, APOLD1, OTUD6B-AS1, CCDC17,
RNU6-8, ALDH3B1, SAXO2, SH2D4A, DAXX, ENSG00000277502, LRRC20, RAB8A, DNAJC21, VTRNA1-1, ATP2A1, AL158207.2, TRAJ23, ATP5F1C, HOXB8, FHIP2A, AC090506.1, MIR155HG, ENSG00000282024, RN7SL738P, AC008572.1, AC016700.3, C1GALT1, ZNF25, GNG8,
BCOR, HSD17B7, ENSG00000250091, AC002368.1, NSFL1C, ENSG00000188002, AC091212.1, AL020996.3, P2RX4, SKP2, ENSG00000279988, AC092484.1, EIF3L, DPM2, TMEM106B, NEUROG2, VKORC1L1, ADRA1B, KCNJ11, CHD9NB, GPRC5B, MYO18A, ROCK2, HES4, AP002840.1,
PNMA8A, SFXN5, TAF6L, IQCB1, DMRTA2, ENSG00000232354, LOC105372703, ENSG00000227508, KMT5B, MRPS21, KLF1, PLK1, TMEM25, TSPAN10, ENSG00000230385, AC090617.1, FAR2-AS1, GUCY1B1, INHBA, AC090360.1, CRB3, DNAJC7, LOC107986453, ENSG00000268163, ALPK2-AS1,
ENSG00000279397, TCIRG1, EEF1G, AC107074.1, Y_RNA, MIR548H5, PRX, FADS3, TECPR1, ENSG00000251151, SPP1, CLGN, PIP4P2, ENSG00000228015, RIPOR3-AS1, MIR93, ENSG00000272933, ZNF146, ABHD1, MOB3B, ST7L, KCNH1, USH1G, EEF2KMT, RNA5SP362,
FLYWCH2, LOC101927413, CCN5, LLPH-DT, ENSG00000253981, AC145207.2, ANKZF1, PACSIN1, MRPS7, EDEM2, CFLAR, CAPN5, PDXDC1, ENSG00000234177, RRP9, ENSG00000254892, AC022367.1, AP002358.1, PTPN23-DT, BDNF-AS, TTPA, PLAGL2, KCTD17, AKAP9, PPWD1,
RAB19, RNY3, PMM1, ENSG00000260411, AC111152.2, SPRYD4, KIAA0040, BTF3L4, SLC25A4, ARHGAP26, CC2D1B, AC026401.1, CMAHP, HELT, KLF5, SCN3B, SKOR2, AL590666.3, ENSG00000228144, BLOC1S5, ENSG00000225760, CFB, BMERB1, ZNF79, ENSG00000215221,
RAPGEF2, NFYB, BCRP2, CYTH3, LAMTOR2, FLII, ILF3-DT, CCDC120, SF3A3, ATM, AC009271.1, STAG3L5P, LOC101928565, SATB1, CALY, AP003472.2, HECTD2, PHACTR2-AS1, ENSG00000269514, ENSG00000227838, CCDC200, CPSF4, AMN1, HERC2P9, GPR37L1,
RNY1P16, LINC00471, CCT6A, PIK3C2B, HENMT1, KRT87P, LZTFL1, ABHD17C, CEBPA, UBAC1, MYO1H, ENSG00000264174, ENSG00000271849, SPOCD1, TF, ZNF283, HIPK1, PRELID2, GPBAR1, ENSG00000206120, AP005131.3, GREB1L, ENSG00000280435, WDR20, TMEM220-AS1,
EP300-AS1, KCTD5, THAP9-AS1, INO80C, KNOP1, LINC01776, AP000355.1, ENSG00000238199, ENSG00000246250, SAR1A, PAGR1, AC093702.1, SEC24B-AS1, AC096736.1, LIMS1-AS1, MIR1207, SLC29A3, ODR4, TFG, METTL15, AC110769.2, SAP30, RTN3, CHODL, SV2A,
DOK1, ITPRIP, ABRACL, AC132872.2, ENSG00000224162, GHR, SNRNP200, FAM218A, RBM38, KPNA7, ENSG00000231881, SLC16A12-AS1, SUCLG2, BRD10, ABHD11, AC005225.2, EHD3, PPIL3, FAM222A, GLE1, ZYG11A, BUD23, ENSG00000280167, MCM3, MARCHF5,
EFHB, TRNT1, WDR6, ENSG00000231265, GNAO1, CD63, LOC105377155, SEMA3F, DNAI1, MAPKAP1, RBM12B, AC007686.3, ANGPTL1, ARHGEF28, ENSG00000262728, EFCAB8, AL121845.4, AMPD2, ENSG00000230185, FAS, RBM10, GRM2, TMEM11, RUSF1, ENSG00000245281,
SORBS2, MTND3P21, AL450263.1, ROR1-AS1, STX5, LINC03013, TMEM67, ENSG00000229143, RPL7AP5, RNF182, WDR1, EIF3M, CSF1R, RNU1-103P, HEY2-AS1, NUP35, AC007563.2, VCF2, DPM1, SENP5, AC108868.2, LRRC4, MRPS17, OTULIN-DT, SLC25A26,
TMEM256, PDCL3, WHRN, OAT, CEP20, MARCHF10-DT, RNA5SP392, FXYD5, TGDS, CDH20, CALCB, BAZ2A, ELF2, HPCA, MIR210, ANKRD13C-DT, UPF2, ATP11C, ATN1, STK32B, HIPK3, ENSG00000260285, KLHDC10, IFI27L2, CYBA,
RORC, FAM133GP, TEX53, AC008966.2, MBD3L1, AC064836.3, PELO, CTSE, S1PR4, C16orf86, FMNL1, MIRLET7IHG, LRRC57, YEATS4, GCAWKR, SYT6, CACNA2D3, LINC02798, MIRLET7A1HG, BHLHE22, ENSG00000267598, TYK2, MED7, CRLF3, SARS2,
PPP1R1C, TXNIP, PPP2R5E, BMS1P4-AGAP5, INSIG2, ENSG00000270419, LINC03011, UGT2A3, MIR4733HG, REEP3, DDI2, NCAPG2, HBD, RPS29, ENSG00000267194, PRXL2A, ENSG00000259467, AC105271.1, LINC01902, GTF2H1, APPL2, WWTR1, ENSG00000255254, HMGCS1, ARAP2-AS1,
ZFYVE28, ZNF317, AVIL, TRABD-AS1, ENSG00000227959, BCL7B, OTUB1, ENSG00000247311, LOC124900256, AP001469.3, ZNF140, AC106028.4, ZDHHC9, ANKRD50, ENSG00000188850, DIO2, ILKAP, NIFK, SCML1, MSH5, ENSG00000255065, CSF3R, SIGMAR1, LRRN4CL, RAET1K,
FCHO1, ENSG00000278982, LOC107984827, CD81, WDR83, AL731577.1, SULT6B1, ENSG00000248050, RPL23AP5, ENSG00000260103, CEP76, ENSG00000279605, PAMR1, CBX7, ANP32A, AC100801.1, CPT2, MIR3150A, TSNAX-DISC1, AC020765.2, ALDH4A1, DUS3L, RNF6, ACTR2, RHOV,
RPS10, CRISPLD2, C11orf21, AC006511.4, RPL37A, ENSG00000256407, HHIP-AS1, RNVU1-4, TMEM150A, CGAS, RPL37A-DT, THBS3-AS1, IMMP1L, MTPN, ANKRD12, BAX, FIGNL2, IFT38, WDR82, SMG1P5, PICK1, ENSG00000176752, THYN1, BUB1B, DGKI,
YBEY, CCDC136, LOC124903398, ENSG00000237418, RAB11FIP5, ALS2, TMEM39B, TLCD3B, GPAM, ANO8, VARS2, GOLPH3L, B3GNT3, ACTN2, VAMP7, ENSG00000254223, ZNF862, C6orf62, PACS1, TACR1, SNX16, HAPSTR1, ENSG00000282718, SRP72P2, AC005789.1,
SHC4, ANXA3, UBXN1, USP20, LINC02356, POU2AF3, AL390816.2, AC013731.1, ENSG00000236796, CD46P1, TSPAN7, ENSG00000237940, AFG2B, CCDC152, CCR5AS, TSPAN12, AC107072.1, LOC105372295, FOXA1, DAZAP1, AC124069.1, MORF4L2, LRRC4C, DKK2-AS2, ARL6IP1,
ERBIN, MAP4K3-DT, PIN1, SNAP47, RNU6-163P, RNU5D-1, ENSG00000228044, ENSG00000223455, TBPL1, ENSG00000223804, RABEPK, ZNF160, PEX26, GYPE, RPL5P24, GLO1, ENSG00000260382, FXR1, ENSG00000203546, ENSG00000280122, SMARCAD1-DT, NUCB1, SNAP25-AS1, SLCO2B1, TMEM51-AS1,
AC139887.4, LINC02642, ENSG00000234476, SGPL1, SLAMF6, TNFSF12-TNFSF13, ARL6IP4, CSTPP1, CENPS, PNISR, SYNPO2, SUV39H1, LOC102723324, MIR302C, TYW2, SLC35H1, DNM2, FLNA, ENSG00000258728, DCTN4, AL023881.1, NLRC3, GTF3C4, NPNT, DDX21,
ACSL4, MARK3, RNU6-112P, AKR1B10P2, PAXIP1, RPS5P5, TM6SF2, PRICKLE2, AP3B1, RHOC, NRTN, FARP2, AC078880.4, SULT1E1, PAQR3, CHFR, SAMM50, GOLGA4, ARV1, ALB, RN7SL401P, KRT80, ACKR2, ADGRG5, NDC1,
MGAT2, ATG16L1, SLC6A2, NME2, ZC4H2, ENSG00000238063, MIR320A, AC106874.1, NRIP1, FASTK, CHRM1, GALK2, VAX2, SACK1D, PGLS, CCDC110, AC092068.1, CD4, ANKLE1, EXOSC1, KBTBD11, XPO6, RPL23AP11, AL353801.3, TMC4,
MTSS1, CELF3, ENSG00000232882, MIR4470, AL671710.1, TMX2-CTNND1, ANKRD63, RRAS, CFL1, ANKEF1, ENSG00000271181, MIR3181, TMEM125, RPS8, BRAF, MIR550A1, CYGB, LETM1, SH3BGRL2, DDX19A-DT, EML3, ENSG00000231513, RNA5SP530, LINC01779, HOXC-AS2,
ELAVL3, LOC124904048, NLRX1, ATP5MFP1, NAP1L1, PCBD1, LYRM2, SDC2, ENSG00000280494, BCL2L1, MSI2-AS1, RAB5B, P4HA1, AL133268.3, ENSG00000272410, SDK2, ENSG00000228450, ZNF232-AS1, PRXL2B, TRAF4, NFS1, USP29, MIR4696, PER2, ITGA6,
USP40, P2RX5, MIR142HG, TRDD3, PROS1, ENSG00000271943, CXCL12, VPS8, LOC105376060, ENSG00000231304, C14orf93, CEACAM21, PSMD1, ENSG00000237004, RNU1-62P, ENSG00000231728, NIPAL4, ABTB1, BACH2, E2F8, SATB2-AS1, E2F5, SMNP, TMEM102, KLHL18,
EIF4E3, AHCYL1, ENSG00000263307, ENSG00000242308, CFD, CHML, LSG1, TBX18, RWDD1, ZNF350, MED23, COL11A2, HIF1A-AS3, TDRKH-AS1, ABCG4, ATP10B, AC130710.1, LAMA2, CHPF2, TCAIM, CEP85, LOC124900449, SAXO1, SDHAF1, TMEM126B,
TFB2M, POM121L2, ZNF581, GASK1B, SNX32, AC008525.2, TREX1, KDELR1, TIMM50, ENSG00000274520, GIHCG, PRTN3, UBALD2, THOC3, LINC03125, FCGR1BP, TTC39A-AS1, LINC01664, VDAC1P13, RAF1, COX7B, ENSG00000228477, HMGB3P22, STEAP1B-AS1, MIR181A2HG,
IGHV4-39, PRKAG1, AC091045.1, PANX1, ENSG00000260608, LRIG2, CIB4, PITPNA, INSL4, ENSG00000237955, AC005779.2, TPGS2, TELO2, PLSCR3, AC105265.4, RNA5SP103, ENSG00000280778, MIR1538, ENSG00000250316, CCDC169, CSTF2, SH2D6, NKAP, ENSG00000124224, ENSG00000228481,
ENSG00000279520, ENSG00000271216, AC108727.2, SPACA6, TECR, ARHGAP25, CXorf58, ING4, MAMSTR, ACAD8, KLHL2, ATP6V0E2-AS1, LOC124901355, SEMA3G, SPRING1, MTRES1, MRPL45, GATA6-AS1, TTC36-AS1, ENSG00000252211, RNA5SP406, HOXA1, DNAJB14, DCTPP1, MAK,
ZNF540, RNU6-29P, PAIP1, PLVAP, SLC35A4, NLK, RBFOX3, MYCT1, AMN, BCORL1, ARL8B, C21orf91, BCYRN1, ENSG00000270504, EPM2A, RNF126, RNU6-1327P, AC004917.1, AC053503.5, RELB, GSR, TREML1, AL117332.1, ISCA1, AC024610.2,
POLR3GL, MIR146B, ENSG00000239523, ENSG00000106540, ARL4A, OSR2, ITGB1-DT, NUDT16-DT, ABI3, MIR1205, RFX5-AS1, EPPK1, FADS6, SPCS2, ENSG00000220831, PPP4R3B, PFN2, VPS54, TRBV14, SSH2, PDGFRB, ENSG00000237279, CD55, THBS4-AS1, ENSG00000258457,
BCCIP, RNF24, NOCT, DPP10, AL023803.3, CPNE6, EOLA2, MIR548C, DSP-AS1, AL022310.1, RNU1-19P, ENSG00000279861, RSPH4A, RNA5SP137, LINC02532, HARS1, IGHV1-67, MPPE1, MBTD1, MED8, LTBP3, PCDHGA11, GRSF1, ENSG00000226580, OSER1-DT,
ZNF818P, AL589990.1, PI4KAP1, HHAT, AL162311.3, LINC02366, LOC100128548, RN7SL284P, KBTBD3, EIF2AK4, STX4, GASK1A, TRPC2, ENAH, MARCHF6, PIP4K2A, GLIPR2, AF127936.1, DOLK, ENSG00000258694, SNRNP27, SLC25A34, ALG10, DCLRE1C, AC005342.1,
AC005696.1, AL136982.7, BDH1, VWA5B2, EGR3, UICLM, JKAMP, EPHA10, RFTN1, ENSG00000214106, DNA2, ENSG00000237361, AC074135.1, SLC44A3, ACOX2, RPF2, CCNB2, AL353803.4, LINC01152, RSBN1L, AVPI1, UBA6, CDK2AP2, ART3, FTH1,
SMCHD1, ENSG00000236869, ENSG00000226964, P3H2, TBL2, EML2-AS1, ENSG00000269540, ENSG00000276873, ENSG00000226819, AC026950.2, ENSG00000258018, SELENOT, MIAT, NPR1, ATXN3, NISCH, MICA, SNPH, HMOX2, UBA1, OPA1, MIR7111, THOC7, ERBB2, ENSG00000224172,
SAMD5, HCFC2, ENSG00000233058, ENSG00000270136, CUL7, ZNF500, ABCG1, AC245041.2, RABGGTB, KAZN, ARF5, RNU6-696P, KHK, ZNF521, TMEM178B, THEMIS2, TBX21, GLIS2, CHEK2, ENSG00000233028, RANBP10, CENPL, XPOT, MS4A6A, KBTBD4,
PPP1R11P2, UTP20, ATG5, ENSG00000215734, RN7SL329P, LINC03017, SF3B4, TDH, AL353801.1, LOC101927344, PLEKHM2, FLJ16779, SPNS2, IMP4, RAMP2-AS1, ENSG00000242531, PIP5K1B, LSM14A, MIR4736, FXYD2, ARHGAP31-AS1, ARHGAP27, ENSG00000278400, CMAS, MOGS,
AL049597.2, ERCC6, HSP90AA1, ENSG00000271443, CTSH, MAP3K9, AC099811.5, DARS1-AS1, CDC25A, EIF6, PHLDB2, RPS27L, PAN2, SERPINA7, ENSG00000201533, ENSG00000267179, LINC02965, FLYWCH1, COL16A1, ZACN, NANOS1, ESYT3, ENSG00000230026, LINC00467, RRM1,
AL137856.1, LOC124906382, PIWIL2, ENSG00000256982, TSPEAR, ENSG00000266036, FAM174C, STC2, SBK2, CAMK2N2, ST3GAL1, ZNF292, TANAR, PARP12, RBM4, TMPRSS4, AL359915.1, ENSG00000269680, MIR3681HG, RHPN2, BCL2A1, MYBPHL, RNA5SP152, CCDC112, MSRA,
WNT3, ENSG00000237494, AP001432.1, LINC01234, AL445307.1, CLEC4C, KIAA1143, ENSG00000259924, AP2A2, C5orf34, ZDHHC20P1, LOC101927708, TNFSF9, ENSG00000279901, PRSS8, ST3GAL3, AC009309.1, ENSG00000248528, FEZF2, ENSG00000258325, GXYLT1, EGFLAM, EDF1, KCNA1, WHAMM,
PLPP5, CCDC13-AS1, SNHG3, SLC25A35, BMI1, ATP6V1B2, ARMCX3, LINC01972, MIR1915, VEGFA, LINC01305, S100A13, TSG101, TEF, NMT1, TMEM201, MYO1B, STAG3L4, SMG1P1, ENSG00000253543, PCGF1, FABP5, ENSG00000231909, LINC02981, SH3BP1,
ENSG00000255057, FGGY, BHLHA15, SLC4A7, TJP1, ENSG00000224988, TMEM150B, PRH1-PRR4, AL358115.1, MIR1-1HG, MTCO3P21, PROCA1, ZNF284, IGHMBP2, FIRRM, PRLR, RNF149, LINC02684, AL353732.1, SLC9A5, ZGLP1, LOC645967, AC021491.1, RPL7AP60, MRPL35,
POU2F3, RPH3AL, RNASE6, ENSG00000255054, LINC01775, ENSG00000267228, RNU6-565P, AKAP19, ENSG00000214347, PLG, EPHA1, EME2, TBXAS1, ENSG00000279422, PYGL, SLC10A2, TRGJP, PHF20L1, ABRAXAS2, CUTC, CAPS, ENSG00000259347, TAPT1-AS1, EMC4, ENSG00000236936,
NYAP1, MIER2, SNORD104, AC021594.2, ENSG00000231991, SYNPO2L, LOC124901528, SOX18, FRAT1, ABCC8, SLC39A3, USP32, SCNN1G, TNFRSF10C, DIXDC1, HDAC9, HIGD1A, ENSG00000231160, HOXB4, ENSG00000274500, CDK19, FANCL, KRT18P23, DYRK1B, ENSG00000280734,
RNF7, SDC3, BUD31, ENSG00000248996, ENSG00000259066, AC005863.1, PTX3, AC037486.1, KIF3C, ENSG00000272170, AC104777.1, HOXA11-AS, AC108134.2, A3GALT2, RBX1, AC114776.1, ALDH3A1, AL117378.2, BMS1P4, AP004609.1, ENSG00000249069, GRAMD2B, KIAA1755, AP001160.3, ENSG00000262801,
SLC35A3, TM2D3, KRTAP2-4, SLIT1, ARHGAP40, BIN1, ZBTB32, HIRA, EIF2S2, AC092120.1, MIR3188, FAIM2, ENSG00000260170, CD58, ENSG00000258941, LRRK1, ZNF106, COPS8-DT, H4C11, C5orf24, ENSG00000215380, RN7SKP167, NT5DC3, AC104071.1, C15orf40,
MIR4752, RPL39L, EAPP, HILPDA, EPN1, PAK6-AS1, SLC25A44, ASPHD2, NRF1, STMP1, ENSG00000281348, TPM4, ENSG00000232824, C19orf44, TOMM6, GLDC, SPEN, TRAJ27, LOC122455340, LOC124906379, ZFP69B, ENSG00000230084, SH3PXD2B, AC008569.1, JTB,
MAPK10-AS1, KIF16B, AP002815.1, MROH7, GIGYF2, ENSG00000249540, VIPR1, POLR2L, C15orf61, ITPRID1, LOC124900473, SPNS1, LINC00479, ENSG00000248162, BORA, KIAA0825, COX14, ACKR3, NGFR, SNORA18, RASSF5, PCDHAC1, DTX4, CLIP4, CCZ1,
ENSG00000232897, ENSG00000215158, EMG1-1, CEBPD, CEND1, RANBP1, SAFB, ENSG00000253455, LRRC59, MFN1, AF067845.5, ENSG00000231424, MORN2, IKBKB, BLMH, SCYL2, WNT11, RN7SL454P, ENSG00000267319, C5orf52, FXYD3, PROM2, RBMX2, LIX1L, DBN1,
ENSG00000260101, AC103925.1, ENSG00000278026, ENSG00000229201, L3MBTL4, AMIGO3, ENSG00000250900, ENSG00000235513, ENSG00000215478, FSD2, TRIM6, RPS16, CREBZF, ENSG00000273541, SERTAD3, SLC27A2, RNU6-730P, ZNG1E, ENSG00000235924, SEC61A2, HEMK2, C10orf143, CCL4, HLA-F-AS1, DYNAP,
ENSG00000273269, DMXL2, ENSG00000225880, PPME1, CA10, ENSG00000280571, TSHZ1, MT-RNR2, AP5Z1, FANK1-AS1, FBXL4, LDAH, AL450992.1, ENSG00000272865, BCKDHB, TAS1R3, P2RX6, FBXO24, TTBK1, GAK, ENSG00000259242, AC013403.2, AGFG1, KCTD3, PRKD3-DT,
MIR4268, AC004233.2, C17orf107, SMPD4, ATG12, SNAPC5, LINC01535, GTF2I, EP300, KIAA2012, WTAP, IQCE, WDR3, FDX2, ST3GAL6, KIF5A, AL035701.1, ENSG00000176654, C14orf119, TNFRSF10B-AS1, PSTPIP1, ACVR2B, TOMM70, ENSG00000236355, FAM114A1,
CAGE1, PRDM13, TUBB8, RNU6-842P, CRIP1, PARVB, LINC00967, ENSG00000280367, ENHO, HSD11B2, RBM27, ENSG00000213204, PCDH10, PSMC4, ENSG00000254854, CFAP97, SHPK, BACC1, TXLNGY, COXFA4L3, LOC100507250, CDC37L1-DT, PC, PAQR9, RN7SKP125
